ZNF800 (zinc finger protein 800)
Homo sapiens, ChEA3 tissue library, brain

Content: genes co-expressed with the factor in samples of this tissue

Co-expressed genes (300):
CHD9, ARHGAP5, SEPTIN7, DNAJC10, USP34, ZNF644, DST, ASTN2, TAOK1, FSIP2, BIRC6, SACS, LCLAT1, SMCHD1, FAM171B, BLOC1S6, PPP1R12A, VPS13C, FAM241A, JMJD1C, CYSLTR1, CEP350, CPLANE1, C12orf42, ZMYM2,
REV3L, RC3H2, HIPK3, ITPR2, RPAP2, ADGRB3, SULT1B1, SNX13, ATP9B, ROBO2, ANKRD36BP2, OSBPL8, WDPCP, TASOR, TBC1D8B, ARAP2, NEDD4, ORC4, ITGB8, SUB1, FRK, OGA, DDX3X, USP9X, KPNA5,
MIPOL1, ZNF638, MORC4, SFT2D2, PTPRZ1, RALGAPA1, CCDC88A, RFX3, TMEM45A, FRYL, MIB1, APC, MED13, SLC41A2, DYNC2H1, CDC42BPA, TMEM182, RANBP2, ZNF451, ZSCAN30, FER, MAP3K1, CNOT7, LIFR, BRWD1,
CAPZA2, MARCKS, SRGAP2C, HTN1, ERBIN, PIK3C3, GNAI3, SSR1, VPS13A, DZIP3, LDHAL6CP, PPIP5K2, SPAG9, CAMK2D, KLHL24, VCPIP1, CSNK1A1, HAPSTR1, LARP4, RLIM, MARCHF1, MYO9A, PHC3, LYST, CEP170,
ACSL3, OPA1, CEP97, PLCG2, BAZ2B, DMXL2, RAPGEF2, AHCTF1, SHOC2, PJA2, KATNAL1, FAT3, DDX6, ZMAT3, FAM184A, BCLAF1, REXO1L1P, MACF1, PUS7L, NF1, ZBTB41, AGPS, AKT3, DENND4A, ZNF460,
ZNF292, FNIP1, EIF4E, ANKIB1, ALMS1, MAP2, TFPI, UGGT2, TRPS1, RIMOC1, ANKRD36C, KIF5B, FUT9, AL023806.1, SOD2, GOLGB1, CEP85L, RNF180, KIF21A, ARHGEF6, KMT2C, SEMA6D, RUFY3, ZMYM4, CDC27,
PCDH9, HAT1, NBAS, ZFYVE16, EXOC5, TRAPPC8, TNIK, TECRL, PARP15, AKR1B15, SAR1B, HERC1, SOS2, TMEM212, TTN, UBE3A, PCNX1, DOCK7, USP47, SESN3, ABCC9, TRPM7, CFAP69, PIK3CA, DCTN4,
PRKD3, KYNU, NRSN1, LRP1B, DNAJB14, CLCN3, ARHGAP12, PCM1, SPRED1, AP000769.1, RIF1, NTRK3, MMP16, LRP6, KCNE4, GPR180, EIF2AK2, JAKMIP2, SNX14, TRIP12, ESCO1, ZNF91, N4BP2L2, SMG1P3, TMED7,
IL6ST, SEC23A, LNPEP, CFAP54, ZEB1, RBM27, B4GALNT2, NIPBL, RP11-153M7.3, BMPR1A, GAPVD1, KANSL1L, TIGD1, ATM, MAN2A1, ZDBF2, BRAF, TOP2B, REL, BLTP1, CREBRF, RPS6KC1, CFLAR, SLC35F1, TTC3,
DENND4C, SCYL2, LMBRD2, GUCY1A2, KTN1, MPDZ, IBTK, CDK6, MON2, CAND1, TANC2, MGA, FBXO30, RP11-225N10.3, TCF4, PON2, BMP2K, SDCBP, VPS13B, WDFY3, TULP4, POTEC, PDE4D, TENT2, TMEM106B,
PTPN4, APPL1, PIKFYVE, AFF4, WDR17, UBR3, SRPK2, QKI, ETV5, KDM6A, ZNF483, DNAH6, NBEA, MORF4L2, BNIP2, PGAP1, RP11-749H20.3, DGKI, STAG2, CSMD3, BNIP3L, CLTC, ODF2L, IL1RAPL1, UBE2W,
TRIP11, LRRC39, SHISA9, SLC39A9, CBX5, TCF12, GNB4, EXOC1, MYNN, PTAR1, S100PBP, SLF2, ADAM32, HCFC2, UTRN, SLC12A2, ARHGAP15, HELZ, ASB3, RRAGD, CLN5, ALG10B, AKAP11, UBA6, CALM2
